# syndactyly

Organism: Homo sapiens
Source: Alliance of Genome Resources disease annotations
Evidence codes: IAGP association of genotype and phenotype

A synostosis that results in the fusion of two or more digits.

Associated genes (5):
- NOG (noggin): implicated, IAGP
- IRF6 (interferon regulatory factor 6): implicated, IAGP PMID:12219090
- BHLHA9 (basic helix-loop-helix family member a9): implicated, IAGP
- SMO (smoothened, frizzled class receptor): implicated, IAGP
- GLI3 (GLI family zinc finger 3): implicated, IAGP PMID:25267529

Further genes annotated to more specific terms (32):
- FRAS1 (Fraser extracellular matrix complex subunit 1)
- TWIST1 (twist family bHLH transcription factor 1)
- CCNQ (cyclin Q)
- MEGF8 (multiple EGF like domains 8)
- TWIST2 (twist family bHLH transcription factor 2)
- CACNA1S (calcium voltage-gated channel subunit alpha1 S)
- SOST (sclerostin)
- IHH (Indian hedgehog signaling molecule)
- FGF16 (fibroblast growth factor 16)
- NEDD4L (NEDD4 like E3 ubiquitin protein ligase)
- FGFR3 (fibroblast growth factor receptor 3)
- RIPK4 (receptor interacting serine/threonine kinase 4)
- FGFR2 (fibroblast growth factor receptor 2)
- CHUK (component of inhibitor of nuclear factor kappa B kinase complex)
- RAB23 (RAB23, member RAS oncogene family)
- CKAP2L (cytoskeleton associated protein 2L)
- FGF10 (fibroblast growth factor 10)
- GJA1 (gap junction protein alpha 1)
- LMBR1 (limb development membrane protein 1)
- CACNA1F (calcium voltage-gated channel subunit alpha1 F)
- NECTIN1 (nectin cell adhesion molecule 1)
- FREM1 (FRAS1 related extracellular matrix 1)
- LRP4 (LDL receptor related protein 4)
- HOXD13 (homeobox D13)
- FREM2 (FRAS1 related extracellular matrix 2)
- SHH (sonic hedgehog signaling molecule)
- FREM3 (FRAS1 related extracellular matrix 3)
- FGFR1 (fibroblast growth factor receptor 1)
- CACNA1C (calcium voltage-gated channel subunit alpha1 C)
- WDPCP (WD repeat containing planar cell polarity effector)
- CACNA1D (calcium voltage-gated channel subunit alpha1 D)
- GRIP1 (glutamate receptor interacting protein 1)

Identifier: DOID:11193
Synonyms: polysyndactyly; symphalangism; symphalangy; syndactylia; syndactylias; webbing of digits
Parent terms: is a synostosis; is a Congenital Limb Deformities
Child terms with annotated genes: brachydactyly-syndactyly syndrome (1); tarsal-carpal coalition syndrome (1); popliteal pterygium syndrome (3); Timothy syndrome (4); synpolydactyly (1); sclerosteosis (2); oculodentodigital dysplasia (1); cleft lip-palate-ectodermal dysplasia syndrome (1); periventricular nodular heterotopia 7 (1); orofacial cleft 7 (1); LADD syndrome (3); Fraser syndrome (5); Cenani-Lenz syndactyly syndrome (1); congenital heart defects, hamartomas of tongue, and polysyndactyly (1); syndactyly type 8 (1); syndactyly type 1 (1); syndactyly type 3 (1); syndactyly type 4 (2); syndactyly type 5 (1); syndactyly-telecanthus-anogenital and renal malformations syndrome (1); Filippi syndrome (1); acrocephalosyndactylia (7)
